Organism: Bos taurus
Source: Gene Ontology annotations
Aspect: biological process
Evidence codes: ISS sequence or structural similarity

Genes annotated directly (1):
- TMEM182 (transmembrane protein 182): involved in, ISS

GO term: myotube cell development involved in skeletal muscle regeneration
The process aimed at the progression of a myotube cell over time, from initial commitment of the cell to a specific fate, to the fully functional differentiated cell. This occurs as part of the process of skeletal muscle regeneration. Myotubes are multinucleated cells that are formed when proliferating myoblasts exit the cell cycle, differentiate and fuse.
Identifier: GO:0014906
Parent terms: is a myotube cell development; part of myotube differentiation involved in skeletal muscle regeneration
